# MAPK14 (mitogen-activated protein kinase 14) (part 1 of 2)

Organism: Homo sapiens
Source: TFLink, small- and large-scale evidence

Targets (6880):
A1BG, A3GALT2, AAAS, AAGAB, AAMDC, AAMP, AARS1, AARS2, AARSD1, AASDH, ABCA4, ABCA7, ABCB8, ABCC5, ABCC8, ABCD4, ABCE1, ABCF1, ABHD10, ABHD11, ABHD12, ABHD12B, ABHD13, ABHD14A, ABHD14A-ACY1,
ABHD14B, ABHD16A, ABHD17A, ABHD17B, ABHD3, ABHD5, ABI2, ABL2, ABLIM3, ABRAXAS1, ABRAXAS2, ABT1, ABTB2, ACAA2, ACACA, ACAD10, ACAD8, ACAD9, ACADM, ACADS, ACBD3, ACBD4, ACBD5, ACCS, ACE,
ACIN1, ACLY, ACO2, ACOT13, ACOT8, ACOT9, ACOX1, ACOX3, ACP1, ACSBG1, ACSF2, ACSF3, ACSL1, ACSL3, ACSL4, ACSL6, ACSM3, ACSS2, ACTB, ACTG1, ACTL6A, ACTMAP, ACTN1, ACTN3, ACTN4,
ACTR1A, ACTR3B, ACTR3C, ACTR5, ACTR6, ACTR8, ACVR1, ACVR2A, ACYP1, ACYP2, ADAD2, ADAM10, ADAM11, ADAM9, ADAMTS18, ADAMTS19, ADAMTS5, ADAMTS6, ADAMTSL4, ADAMTSL5, ADARB2, ADAT2, ADCK1, ADCK2, ADCK5,
ADCY2, ADCY3, ADCY6, ADCY7, ADCY9, ADD1, ADGB, ADGRA2, ADGRD1, ADGRE2, ADGRE3, ADGRE5, ADGRF1, ADGRF3, ADGRG3, ADGRG4, ADGRG7, ADGRL1, ADGRV1, ADHFE1, ADI1, ADIPOR2, ADK, ADO, ADPGK,
ADPRHL1, ADPRM, ADPRS, ADRM1, ADSL, ADSS1, AEBP1, AEBP2, AFDN, AFF1, AFF3, AFG2A, AFG2B, AFG3L2, AFMID, AFTPH, AGA, AGBL1, AGBL2, AGBL3, AGBL5, AGFG1, AGGF1, AGK, AGL,
AGO1, AGPAT1, AGPAT2, AGPAT3, AGPAT4, AGPAT5, AGPS, AGT, AGTPBP1, AGTRAP, AHCTF1, AHDC1, AHRR, AHSA1, AHSA2P, AIFM1, AIG1, AIMP1, AIRIM, AJUBA, AK1, AK3, AK7, AKAP1, AKAP10,
AKAP12, AKAP13, AKAP17A, AKAP19, AKAP3, AKAP7, AKAP8, AKAP8L, AKAP9, AKIRIN1, AKIRIN2, AKNA, AKR1A1, AKR7A2, AKT2, ALAS1, ALDH18A1, ALDH1A2, ALDH1B1, ALDH3B2, ALDH4A1, ALDH5A1, ALDH6A1, ALDH7A1, ALDH8A1,
ALDH9A1, ALDOA, ALG1, ALG10, ALG11, ALG13, ALG1L2, ALG2, ALG6, ALG9, ALKBH1, ALKBH2, ALKBH3, ALKBH4, ALKBH5, ALKBH8, ALOX5, ALOXE3, ALPK1, ALPL, ALS2, ALYREF, AMBRA1, AMD1, AMDHD2,
AMIGO2, AMMECR1, AMMECR1L, AMN1, AMPD3, AMPH, AMZ2, ANAPC1, ANAPC10, ANAPC11, ANAPC13, ANAPC15, ANAPC16, ANAPC4, ANAPC5, ANAPC7, ANG, ANGEL1, ANGPT1, ANGPTL6, ANK1, ANK3, ANKDD1A, ANKFY1, ANKHD1,
ANKHD1-EIF4EBP3, ANKK1, ANKLE2, ANKMY1, ANKMY2, ANKRD11, ANKRD13A, ANKRD13B, ANKRD13C, ANKRD13C-DT, ANKRD16, ANKRD26, ANKRD28, ANKRD31, ANKRD34A, ANKRD35, ANKRD36, ANKRD36B, ANKRD36C, ANKRD40, ANKRD46, ANKRD49, ANKRD50, ANKRD52, ANKRD54,
ANKRD6, ANKS1B, ANKS3, ANKS6, ANKZF1, ANO10, ANO5, ANO8, ANO9, ANP32A, ANP32B, ANP32E, ANTXR2, ANXA11, ANXA2, ANXA2R, ANXA4, ANXA7, AOC1, AOPEP, AP1AR, AP1B1, AP1G1, AP1G2, AP1M1,
AP2A2, AP2B1, AP2M1, AP2S1, AP3B1, AP3D1, AP3M1, AP3M2, AP3S1, AP3S2, AP4B1, AP4E1, AP4M1, AP5B1, AP5M1, AP5Z1, APAF1, APBA1, APBA2, APBB1IP, APBB2, APBB3, APC, APCDD1, APEH,
APEX1, APEX2, APH1B, API5, APLP1, APLP2, APMAP, APOC1, APOL4, APOM, APPBP2, APPL2, APRT, APTX, AQP2, AQP4, AQP6, AQR, ARAF, ARB2A, ARC, AREL1, ARFGAP2, ARFGEF2, ARFGEF3,
ARFIP2, ARGLU1, ARHGAP11B, ARHGAP12, ARHGAP17, ARHGAP19, ARHGAP21, ARHGAP22, ARHGAP23, ARHGAP25, ARHGAP28, ARHGAP35, ARHGAP4, ARHGAP44, ARHGAP9, ARHGDIA, ARHGDIG, ARHGEF1, ARHGEF10, ARHGEF11, ARHGEF15, ARHGEF16, ARHGEF18, ARHGEF19, ARHGEF2,
ARHGEF37, ARHGEF38, ARHGEF39, ARHGEF40, ARHGEF7, ARID1A, ARID1B, ARID2, ARID3A, ARID3B, ARIH1, ARIH2, ARL1, ARL11, ARL13B, ARL14EP, ARL15, ARL16, ARL2, ARL2-SNX15, ARL5A, ARL5B, ARL6IP1, ARL6IP6, ARL8A,
ARL8B, ARMC10, ARMC5, ARMC6, ARMC7, ARMC9, ARMCX5, ARMCX6, ARNT2, ARPC1A, ARPC1B, ARPC2, ARPC4, ARPC4-TTLL3, ARPC5L, ARRB1, ARRB2, ARRDC1, ARRDC2, ARRDC3, ARSK, ART1, ARV1, ASAH1, ASAH2B,
ASAP3, ASB13, ASB6, ASB8, ASCC1, ASCC2, ASCC3, ASCL3, ASDURF, ASF1B, ASH2L, ASIC1, ASMTL, ASNS, ASNSD1, ASPH, ASPRV1, ASTN2, ASXL1, ATAD1, ATAD2, ATAD5, ATE1, ATF1, ATF3,
ATF4, ATF5, ATF6, ATF6B, ATG10, ATG12, ATG13, ATG14, ATG16L1, ATG2A, ATG3, ATG4A, ATG4C, ATG4D, ATG5, ATG7, ATG9A, ATIC, ATL2, ATM, ATMIN, ATN1, ATP13A1, ATP13A2, ATP13A4,
ATP1A1, ATP1A2, ATP1B3, ATP23, ATP2A1, ATP2A2, ATP2A3, ATP2B1, ATP2B2, ATP2C1, ATP2C2, ATP4A, ATP5F1B, ATP5F1D, ATP5F1E, ATP5IF1, ATP5MC3, ATP5MF, ATP5MF-PTCD1, ATP5PD, ATP5PO, ATP6AP1L, ATP6V0A1, ATP6V0B, ATP6V0C,
ATP6V0E1, ATP6V1B1, ATP6V1B2, ATP6V1C1, ATP6V1D, ATP6V1E1, ATP6V1F, ATP6V1G2, ATP6V1G2-DDX39B, ATP6V1H, ATP7B, ATP8B3, ATP9B, ATR, ATRN, ATXN2, ATXN2L, ATXN7, ATXN7L1, ATXN7L3B, AUNIP, AUP1, AURKA, AURKAIP1, AURKB,
AVEN, AVL9, AZI2, AZIN1, AZU1, B2M, B3GALNT1, B3GALT6, B3GAT3, B3GNT2, B4GALNT1, B4GALNT3, B4GALT7, B4GAT1, B9D1, BABAM2, BACE1, BACE2, BAG6, BAIAP2, BAK1, BAMBI, BANF1, BANP, BARD1,
BAX, BAZ2B, BBIP1, BBLN, BBOF1, BBS1, BBS10, BBS4, BBS7, BBS9, BCAR1, BCAR3, BCAS2, BCAT1, BCCIP, BCDIN3D, BCKDHB, BCL10, BCL2, BCL2L1, BCL2L11, BCL2L13, BCL2L2, BCL6, BCL7A,
BCL7B, BCL9, BCL9L, BCLAF1, BCOR, BCORL1, BCR, BCS1L, BDH1, BDP1, BECN1, BEGAIN, BEND3, BEND5, BEND7, BEST1, BET1L, BFAR, BFSP2, BICDL2, BICRAL, BIN3, BIRC2, BIRC5, BIRC7,
BLACE, BLCAP, BLM, BLMH, BLOC1S2, BLOC1S4, BLOC1S5, BLOC1S5-TXNDC5, BLTP1, BLTP2, BLTP3B, BLVRB, BLZF1, BMAL1, BMERB1, BMI1, BMP2K, BMP7, BMPR2, BNIP2, BNIP3, BNIP3L, BNIP5, BOD1, BOD1L1,
BOLA1, BOLA3, BORA, BORCS5, BORCS7, BORCS8, BPGM, BPHL, BPIFB1, BPIFB3, BPNT1, BPTF, BRAP, BRCA1, BRCA2, BRCC3, BRD2, BRD3, BRD3OS, BRD4, BRD7, BRF1, BRF2, BRI3, BRIP1,
BRIX1, BRK1, BRME1, BRMS1, BRMS1L, BRPF1, BRS3, BRSK1, BRWD1, BSG, BTAF1, BTBD1, BTBD10, BTBD2, BTBD7, BTD, BTF3, BTF3L4, BTG1, BTK, BTN3A3, BTNL8, BTNL9, BUB1, BUB1B,
BUB3, BUD13, BUD23, BYSL, BZW2, C11orf21, C11orf24, C11orf65, C11orf68, C11orf71, C11orf98, C12orf60, C12orf76, C14orf93, C15orf40, C15orf61, C16orf86, C16orf95, C17orf100, C17orf75, C18orf32, C19orf12, C19orf25, C19orf38, C19orf44,
C19orf47, C19orf48P, C19orf81, C1D, C1GALT1C1, C1GALT1C1L, C1orf122, C1orf159, C1orf174, C1orf35, C1orf52, C1orf74, C1QA, C1QBP, C1QTNF1, C2, C20orf203, C21orf58, C21orf91, C22orf39, C22orf46P, C2CD4C, C2CD5, C2orf15, C2orf42,
C2orf68, C2orf81, C3, C4orf36, C4orf46, C5orf15, C5orf24, C5orf34, C6orf120, C6orf136, C6orf47, C6orf52, C6orf58, C6orf62, C7orf25, C8orf33, C8orf44, C8orf58, C8orf76, C8orf88, C9orf43, C9orf50, C9orf72, C9orf85, CA2,
CA8, CAAP1, CABIN1, CABLES1, CABP2, CABYR, CACFD1, CACNA1A, CACNA1I, CACNA2D4, CACNB1, CACNB2, CACNB3, CACYBP, CAD, CAGE1, CALCOCO2, CALCR, CALHM3, CALM1, CALM2, CALM3, CALML4, CALN1, CALR,
CALR3, CALY, CAMKK2, CAMKMT, CAMSAP1, CAMTA1, CAND1, CAND2, CANT1, CANX, CAP1, CAPG, CAPN12, CAPN7, CAPRIN1, CAPZA1, CAPZA2, CARD10, CARD11, CARD19, CARD8, CARF, CARHSP1, CARINH, CARMIL3,
CARS1, CARS2, CARTPT, CASC3, CASD1, CASK, CASP2, CASP6, CASP7, CASP9, CAST, CASTOR2, CASTOR3P, CATSPERD, CATSPERG, CAV2, CBFA2T2, CBFB, CBL, CBX3, CBX5, CBX7, CC2D1A, CC2D1B, CC2D2A,
CCAR1, CCAR2, CCDC102B, CCDC107, CCDC112, CCDC117, CCDC12, CCDC121, CCDC124, CCDC126, CCDC127, CCDC134, CCDC136, CCDC137, CCDC138, CCDC14, CCDC15, CCDC150, CCDC157, CCDC163, CCDC169, CCDC174, CCDC18, CCDC186, CCDC25,
CCDC28A, CCDC28A-AS1, CCDC3, CCDC34, CCDC39, CCDC40, CCDC47, CCDC51, CCDC57, CCDC59, CCDC6, CCDC61, CCDC66, CCDC7, CCDC71, CCDC77, CCDC8, CCDC80, CCDC82, CCDC85C, CCDC87, CCDC88A, CCDC9, CCDC90B, CCDC91,
CCDC92, CCDC97, CCDC9B, CCER1, CCHCR1, CCKBR, CCL16, CCL28, CCM2, CCNA2, CCNB1, CCNB2, CCNC, CCND3, CCNDBP1, CCNF, CCNG1, CCNI, CCNJL, CCNL1, CCNT1, CCNT2, CCNYL1, CCR3, CCS,
CCSAP, CCT2, CCT4, CCT6A, CCT6B, CCT8, CCZ1, CCZ1B, CD101, CD109, CD164, CD1E, CD244, CD247, CD276, CD320, CD33, CD44, CD59, CD6, CD63, CD72, CD99, CD99L2, CDADC1,
CDAN1, CDC123, CDC14A, CDC20B, CDC25A, CDC25B, CDC25C, CDC26, CDC27, CDC34, CDC37, CDC37L1, CDC42, CDC42BPA, CDC42EP4, CDC42SE1, CDC42SE2, CDC45, CDC50A, CDC6, CDC7, CDC73, CDCA2, CDCA4, CDCA5,
CDCA7, CDH24, CDH3, CDH5, CDHR2, CDIN1, CDIPT, CDK10, CDK11A, CDK11B, CDK12, CDK13, CDK16, CDK17, CDK18, CDK5RAP1, CDK5RAP3, CDK7, CDK9, CDKAL1, CDKL1, CDKL3, CDKN2AIP, CDKN2C, CDNF,
CDON, CDPF1, CDR2, CDR2L, CDS2, CEACAM21, CEBPA, CEBPG, CEBPZ, CEBPZOS, CELA1, CELA2B, CELA3B, CELF1, CELF3, CEMIP2, CENATAC, CENPA, CENPBD1P, CENPC, CENPH, CENPI, CENPK, CENPP, CENPQ,
CENPS, CENPT, CENPU, CENPW, CEP120, CEP152, CEP162, CEP164, CEP170, CEP192, CEP20, CEP290, CEP295, CEP63, CEP78, CEP83, CEP85, CEP95, CERS2, CERS4, CERS6, CERT1, CES2, CES4A, CETN3,
CFAP119, CFAP144, CFAP210, CFAP221, CFAP263, CFAP298, CFAP298-TCP10L, CFAP36, CFAP410, CFAP418, CFAP43, CFAP52, CFAP57, CFAP61, CFAP69, CFAP96, CFAP99, CFDP1, CFL1, CFLAR, CGB2, CGN, CGNL1, CHAF1A, CHAF1B,
CHCHD1, CHCHD10, CHCHD4, CHCHD6, CHCHD7, CHCT1, CHD1, CHD1L, CHD2, CHD3, CHDH, CHERP, CHFR, CHI3L1, CHI3L2, CHIC2, CHID1, CHKA, CHKB, CHML, CHMP1B, CHMP2A, CHMP2B, CHMP3, CHMP4A,
CHMP4B, CHMP4C, CHN1, CHORDC1, CHPF2, CHRD, CHRM3, CHRNA10, CHRNA5, CHRNA7, CHST10, CHST14, CHTF18, CHTF8, CHURC1, CHURC1-FNTB, CIAO1, CIAO2B, CIAO3, CIAPIN1, CIB4, CILK1, CIMAP1D, CIP2A, CIPC,
CIRBP, CIRSR, CISD1, CISH, CIT, CITED2, CIZ1, CKAP5, CKB, CKLF, CKLF-CMTM1, CKS1B, CKS2, CLASRP, CLBA1, CLCC1, CLCN3, CLCN6, CLCN7, CLDN12, CLDN14, CLDN4, CLDN7, CLDND2, CLEC4G,
CLEC5A, CLHC1, CLIC1, CLIC4, CLINT1, CLIP1, CLIP2, CLK3, CLK4, CLN3, CLN6, CLN8, CLOCK, CLPP, CLPTM1, CLPTM1L, CLPX, CLSTN3, CLTA, CLTB, CLUL1, CLYBL, CMAS, CMC1, CMC4,
CMIP, CMSS1, CMTM6, CMTR1, CMTR2, CNEP1R1, CNGA1, CNGA3, CNGA4, CNIH3, CNIH4, CNKSR1, CNKSR3, CNN1, CNN2, CNNM3, CNNM4, CNOT1, CNOT10, CNOT11, CNOT12, CNOT3, CNOT6, CNOT6L, CNOT7,
CNOT8, CNP, CNPPD1, CNPY1, CNPY2, CNPY4, CNST, CNTNAP4, CNTRL, COA1, COA4, COA5, COA7, COASY, COCH, COG1, COG2, COG4, COG5, COG6, COG7, COIL, COL13A1, COL15A1, COL20A1,
COL27A1, COL6A1, COMMD1, COMMD10, COMMD2, COMMD3, COMMD3-BMI1, COMMD4, COMMD9, COMT, COP1, COPA, COPB1, COPE, COPG1, COPS2, COPS3, COPS5, COPS7B, COPS8, COPS9, COPZ1, COQ2, COQ4, COQ5,
COQ8B, COQ9, CORO1A, CORO1B, COX15, COX18, COX19, COX4I1, COX5A, COX6A1, COX7A2, COX7C, COXFA4, COXFA4L3, CPA5, CPAMD8, CPB2, CPEB2, CPEB3, CPEB4, CPED1, CPLANE1, CPLANE2, CPNE1, CPNE2,
CPNE3, CPNE7, CPPED1, CPSF1, CPSF2, CPSF4, CPSF6, CPSF7, CPT1B, CPT1C, CPT2, CRAT, CRB2, CRBN, CRCP, CREB3L4, CREB5, CREBRF, CREBZF, CRELD1, CREM, CRIM1, CRIP1, CRIP2, CRIPT,
CRISPLD2, CRK, CRLF3, CRNKL1, CROCC, CROT, CRTAC1, CRTAP, CRTC2, CRYBG1, CRYGC, CRYL1, CRYM, CRYZ, CRYZL1, CS, CSDE1, CSE1L, CSF1, CSF1R, CSF2RA, CSGALNACT2, CSH1, CSH2, CSKMT,
CSNK1A1, CSNK1E, CSNK1G2, CSNK1G3, CSNK2A1, CSNK2A2, CSNK2B, CSPG4, CSPP1, CSRNP1, CSRNP2, CST3, CSTF1, CSTF2T, CSTF3, CSTPP1, CTBS, CTCF, CTDSPL2, CTH, CTNNAL1, CTNNB1, CTNNBIP1, CTNNBL1, CTPS2,
CTR9, CTSA, CTSB, CTSC, CTSL, CTSS, CTTNBP2NL, CTU2, CUEDC1, CUL3, CUL4B, CUL5, CUTC, CUX1, CWC15, CWC25, CWC27, CWF19L1, CWF19L2, CWH43, CXCL3, CXorf58, CXXC1, CXXC5, CYB561A3,
CYB5D2, CYB5R4, CYBA, CYCS, CYP11A1, CYP1B1, CYP20A1, CYP26B1, CYP2E1, CYP2R1, CYP4F2, CYP4V2, CYP4X1, CYREN, CYRIB, CYSRT1, CYSTM1, CYTH3, CZIB, D2HGDH, DAAM2, DAB1, DAD1, DAG1, DAGLB,
DALRD3, DAO, DAP, DAPK2, DAPK3, DARS1, DAXX, DAZAP2, DBF4B, DBNL, DBR1, DBT, DCAF12, DCAF13, DCAF16, DCAF17, DCAF6, DCAF7, DCAF8, DCAKD, DCBLD2, DCK, DCLRE1A, DCLRE1B, DCLRE1C,
DCP1A, DCP1B, DCP2, DCPH1, DCST2, DCTN1, DCTN2, DCTN5, DCTN6, DCTPP1, DCUN1D1, DCXR, DDB1, DDHD1, DDHD2, DDI2, DDIT3, DDIT4, DDOST, DDX1, DDX11, DDX17, DDX18, DDX19A, DDX19B,
DDX23, DDX24, DDX25, DDX27, DDX31, DDX39B, DDX3X, DDX41, DDX42, DDX46, DDX49, DDX5, DDX50, DDX51, DDX52, DDX54, DDX55, DDX56, DDX6, DDX60L, DEAF1, DECR2, DEDD2, DEF8, DEFB133,
DEGS1, DEK, DELE1, DENND10, DENND1A, DENND1B, DENND1C, DENND2B, DENND4B, DENND4C, DENND5A, DENND6A, DENND6B, DENR, DEPDC1, DEPDC1B, DEPTOR, DERA, DERL2, DERPC, DES, DESI2, DEUP1, DFFA, DGCR2,
DGCR6L, DGCR8, DGKH, DGKZ, DGUOK, DHCR24, DHFR, DHFR2, DHODH, DHPS, DHRS1, DHRS4, DHRS7, DHRSX, DHTKD1, DHX15, DHX16, DHX29, DHX30, DHX32, DHX33, DHX34, DHX35, DHX36, DHX57,
DHX58, DHX8, DHX9, DIAPH1, DIAPH3, DICER1, DIDO1, DIMT1, DIP2B, DIPK2A, DIRAS3, DIS3L, DIS3L2, DISC1, DIXDC1, DKC1, DKK1, DLC1, DLD, DLG5, DLGAP1, DLGAP2, DLL1, DLST, DLX4,
DMAC2, DMAC2L, DMAP1, DMC1, DMTF1, DMWD, DMXL1, DNAAF1, DNAAF19, DNAAF5, DNAH1, DNAH10, DNAH11, DNAH14, DNAH17, DNAH2, DNAH7, DNAH8, DNAI1, DNAI7, DNAJA1, DNAJA2, DNAJB1, DNAJB11, DNAJB12,
DNAJB13, DNAJB14, DNAJB5, DNAJB6, DNAJB9, DNAJC10, DNAJC11, DNAJC14, DNAJC16, DNAJC17, DNAJC18, DNAJC19, DNAJC2, DNAJC24, DNAJC25, DNAJC25-GNG10, DNAJC30, DNAJC5, DNAJC6, DNAJC7, DNAJC8, DNAJC9, DNAL1, DNHD1, DNM1,
DNM1L, DNM2, DNM3, DNMBP, DNMT1, DNMT3A, DNMT3B, DNPEP, DNPH1, DNTTIP1, DNTTIP2, DOCK8, DOK1, DOLK, DONSON, DOP1A, DORIP1, DPCD, DPEP1, DPEP2NB, DPF1, DPF2, DPH1, DPH2, DPH3,
DPH5, DPH7, DPM1, DPM2, DPP3, DPP7, DPP9, DPY19L1, DPY19L3, DPY19L4, DPY30, DR1, DRAP1, DRAXIN, DRC12, DRC3, DRC4, DRC5, DRC7, DRC8, DRC9, DRG1, DRG2, DSCC1, DSCR4,
DSCR8, DSE, DSG2, DSN1, DST, DTD1, DTD2, DTNA, DTNB, DTWD1, DTWD2, DTX4, DUOX1, DUS1L, DUS2, DUS4L, DUSP1, DUSP14, DUSP16, DUSP18, DUSP28, DVL1, DYM, DYNC1H1, DYNC1I2,
DYNC1LI2, DYNC2I1, DYNC2I2, DYNLL1, DYNLRB2, DYNLT1, DYNLT2, DYRK1A, DYRK3, DZANK1, DZIP1, DZIP3, E2F1, E2F3, E2F4, E2F5, E2F6, E2F8, E4F1, EAF1, EAF2, EARS2, EBAG9, EBF2, EBI3,
EBNA1BP2, EBP, ECD, ECE1, ECH1, ECHDC1, ECHDC2, ECHDC3, ECI1, ECT2, EDARADD, EDC3, EDC4, EDEM2, EDEM3, EDF1, EEA1, EED, EEF1A1, EEF1AKMT1, EEF1AKMT2, EEF1B2, EEF1E1, EEF1E1-BLOC1S5, EEF2,
EEF2K, EEFSEC, EEIG2, EEPD1, EFCAB14, EFCAB7, EFHC1, EFHD1, EFL1, EFNA3, EFNB2, EFR3A, EFTUD2, EGFL7, EGLN2, EGLN3, EGR1, EGR2, EHBP1, EHHADH, EHMT1, EI24, EID1, EID2B, EIF1,
EIF1AD, EIF1B, EIF2A, EIF2AK4, EIF2B1, EIF2B2, EIF2B3, EIF2B4, EIF2B5, EIF2D, EIF2S1, EIF2S2, EIF2S3, EIF3A, EIF3B, EIF3F, EIF3G, EIF3H, EIF3I, EIF3J, EIF3L, EIF3M, EIF4A1, EIF4A2, EIF4A3,
EIF4EBP2, EIF4ENIF1, EIF4G1, EIF4H, EIF5, EIPR1, ELAC1, ELAC2, ELANE, ELAPOR1, ELAPOR2, ELF1, ELL2, ELMO3, ELMOD3, ELN, ELOA, ELOB, ELOF1, ELOVL6, ELP2, ELP3, ELP4, ELP6, EMC1,
EMC10, EMC3, EMC4, EMC7, EMC8, EMC9, EME1, EME2, EMILIN3, EML6, EMSY, ENDOV, ENGASE, ENKD1, ENKUR, ENO1, ENO3, ENOPH1, ENOX2, ENPP3, ENSA, ENTPD4, ENTPD5, ENTPD7, ENTPD8,
ENTR1, ENY2, EOLA1, EOLA2, EP300, EPAS1, EPB41, EPB41L2, EPB41L3, EPB41L5, EPC2, EPDR1, EPG5, EPHA10, EPHB2, EPHB6, EPHX1, EPM2A, EPN1, EPN2, EPS15L1, EPS8, EPS8L2, ERBB2, ERBB3,
ERC1, ERCC2, ERCC3, ERCC5, ERCC6, ERCC6L2, ERF, ERFE, ERG28, ERGIC2, ERGIC3, ERH, ERI1, ERI3, ERLIN1, ERMAP, ERMARD, ERMP1, ERN1, ERO1A, ERO1B, ERP29, ERP44, ERV3-1, ERVK3-1,
ESCO2, ESD, ESF1, ESR2, ESRP1, ESS2, ESYT1, ETAA1, ETF1, ETFA, ETFB, ETFBKMT, ETFDH, ETFRF1, ETNK1, ETS1, ETS2, ETV1, ETV2, ETV3, ETV4, ETV6, EVC, EVC2, EVI5,
EVI5L, EVL, EXD3, EXO1, EXO5, EXOC2, EXOC3, EXOC4, EXOC5, EXOC6B, EXOC7, EXOC8, EXOG, EXOSC10, EXOSC2, EXOSC3, EXOSC4, EXOSC9, EXT2, EXTL2, EZH2, EZR, F11R, F8, FA2H,
FAABTP, FAAH, FAAP100, FADS2, FAF1, FAF2, FAH, FAHD1, FAHD2A, FAIM2, FAM110A, FAM114A2, FAM117A, FAM120A, FAM120AOS, FAM120B, FAM133B, FAM135A, FAM13A, FAM13B, FAM13C, FAM149B1, FAM153A, FAM161A, FAM162A,
FAM167A, FAM168B, FAM171B, FAM174A, FAM174B, FAM185A, FAM187A, FAM193A, FAM199X, FAM204A, FAM20A, FAM20B, FAM20C, FAM216A, FAM218A, FAM219A, FAM219B, FAM221A, FAM222B, FAM227A, FAM227B, FAM228B, FAM229B, FAM234A, FAM241A,
FAM24B, FAM3A, FAM47E, FAM53A, FAM53B, FAM53C, FAM76A, FAM78A, FAM81A, FAM89A, FAM91A1, FAN1, FANCA, FANCB, FANCC, FANCD2, FANCG, FANCL, FANK1, FAR1, FARP2, FASN, FASTKD1, FASTKD3, FASTKD4,
FASTKD5, FAU, FAXC, FBF1, FBH1, FBL, FBLN1, FBRS, FBRSL1, FBXL12, FBXL13, FBXL19, FBXL3, FBXL4, FBXL5, FBXL6, FBXO17, FBXO21, FBXO22, FBXO24, FBXO25, FBXO28, FBXO30, FBXO31, FBXO32,
FBXO33, FBXO34, FBXO38, FBXO45, FBXO46, FBXO5, FBXO9, FBXW2, FBXW7, FBXW8, FBXW9, FCF1, FCHSD1, FCHSD2, FCRL5, FCSK, FDFT1, FDPS, FDXR, FEM1B, FER, FERRY3, FEV, FFAR2, FGD3,
FGD4, FGD6, FGFR1, FGFR4, FGGY, FH, FHAD1, FHIP2A, FHIT, FHL2, FHL3, FIBIN, FIGNL1, FIP1L1, FIRRM, FIS1, FITM2, FIZ1, FKBP15, FKBP1A, FKBP4, FKBP5, FKBP7, FKRP, FLCN,
FLNA, FLNB, FLOT1, FLOT2, FLT3, FLYWCH1, FMC1, FMN2, FMR1, FNDC11, FNDC3A, FNDC3B, FNIP1, FNTA, FNTB, FOLR3, FOSL1, FOSL2, FOXB2, FOXD1, FOXJ3, FOXK1, FOXK2, FOXN3, FOXP1,
FOXQ1, FOXRED1, FOXRED2, FOXS1, FPR2, FRA10AC1, FREM3, FRMD5, FRMD6, FRMPD2, FRRS1, FRS2, FRYL, FSAF1, FSCN1, FSCN3, FSD1, FSD1L, FSIP1, FST, FSTL4, FTH1, FTL, FTO, FUNDC1,
FUNDC2, FUS, FUT6, FUZ, FXN, FXR1, FXYD2, FYRD1, FYTTD1, FZD4, FZD5, FZD8, G2E3, G3BP1, G6PC3, GAA, GAB3, GABARAP, GABBR1, GABPB1, GABRE, GADD45A, GADD45B, GADD45GIP1, GAK,
GALC, GALE, GALK2, GALM, GALNS, GALNT11, GALNT15, GALNT2, GALNT6, GALT, GAN, GANAB, GAPDH, GAPVD1, GARIN1B, GARIN5A, GARS1, GAS2L1, GATA2, GATA4, GATA5, GATAD1, GATB, GATC, GATD1,
GATM, GBF1, GCC1, GCC2, GCFC2, GCLC, GCLM, GCN1, GCNT1, GDA, GDAP2, GDE1, GDF11, GDF15, GDF9, GDI1, GEM, GEMIN4, GEMIN5, GEMIN6, GEMIN7, GEMIN8, GET1, GET3, GET4,
GFAP, GFER, GFI1B, GFM1, GFM2, GFOD1, GFOD2, GFPT1, GFRA4, GFUS, GGA2, GGCT, GGCX, GGH, GGNBP2, GGT1, GH2, GHR, GHRHR, GIN1, GINS1, GINS3, GINS4, GIPC1, GIT1,
GJC1, GK5, GLB1L, GLB1L3, GLCCI1, GLCE, GLE1, GLG1, GLI1, GLI2, GLI3, GLI4, GLIS3, GLMN, GLMP, GLO1, GLOD4, GLRX, GLRX2, GLUL, GMCL1, GMEB2, GMFG, GML, GMPR2,
GMPS, GNA13, GNAI2, GNAI3, GNAL, GNAO1, GNB1, GNB1L, GNB3, GNB4, GNB5, GNE, GNL1, GNL2, GNL3, GNPAT, GNPDA1, GNPDA2, GNPNAT1, GNPTAB, GNPTG, GNS, GOLGA1, GOLGA2, GOLGA3,
GOLGA7, GOLM2, GOLPH3, GON4L, GOPC, GORAB, GORASP1, GORASP2, GOSR1, GOSR2, GOT2, GPALPP1, GPAM, GPANK1, GPAT3, GPAT4, GPATCH11, GPATCH2, GPATCH4, GPATCH8, GPBP1, GPBP1L1, GPC5, GPCPD1, GPD1L,
GPD2, GPHA2, GPHRA, GPHRB, GPKOW, GPN1, GPN2, GPN3, GPR107, GPR180, GPR19, GPR63, GPR68, GPR85, GPRASP3, GPRC5B, GPRIN1, GPS2, GPT, GPX3, GPX4, GRAMD1A, GRAMD1B, GRAMD2A, GRB10,
GRB2, GREB1, GRHPR, GRIN2A, GRINA, GRIPAP1, GRK2, GRK5, GRK6, GRM1, GRM4, GRM6, GRM7, GRN, GRPEL1, GRPEL2, GRSF1, GRWD1, GSDME, GSE1, GSPT1, GSR, GSS, GSTA4, GSTCD,
GSTK1, GSTO1, GSTO2, GTF2A1, GTF2A2, GTF2B, GTF2H3, GTF2H4, GTF3A, GTF3C1, GTF3C4, GTF3C6, GTPBP10, GTPBP2, GTPBP3, GTPBP4, GTPBP6, GTPBP8, GTSF1, GUCD1, GUF1, GUK1, GXYLT1, GXYLT2, GYG1,
GYPC, GYS1, GZF1, H1-10, H2AC11, H2AC12, H2AC20, H2AC25, H2AC4, H2AC7, H2AX, H2AZ2, H2BC11, H2BC12, H2BC13, H2BC15, H2BC17, H2BC18, H2BC21, H2BC4, H2BC5, H3-3A, H3C1, H4C1, H6PD,
HACD1, HACD2, HACD3, HACL1, HADH, HADHB, HAGH, HAND2, HAPSTR1, HARBI1, HARS1, HARS2, HAS1, HAT1, HAUS3, HAVCR2, HAX1, HBP1, HBS1L, HCAR2, HCCS, HCFC1R1, HDAC1, HDAC3, HDAC4,
HDAC6, HDAC7, HDDC2, HDGF, HDLBP, HEATR1, HEATR3, HEATR5A, HEATR5B, HEBP1, HEBP2, HECA, HECTD4, HELLS, HEMK2, HERC3, HERC4, HERPUD1, HES6, HEXA, HEXD, HEXIM1, HEXIM2, HFM1, HGS,
HHATL, HIBADH, HIBCH, HIC2, HIF1AN, HIGD2B, HIKESHI, HILPDA, HINFP, HINT1, HINT2, HINT3, HIPK1, HIPK3, HIRA, HIRIP3, HIVEP1, HJV, HLA-A, HLA-DMA, HLA-DPB1, HM13, HMBS, HMG20A, HMGA1,
HMGB1, HMGB2, HMGB4, HMGCL, HMGCS1, HMGN2, HMGN4, HMGXB3, HMGXB4, HMMR, HMOX1, HMOX2, HNRNPA1, HNRNPA2B1, HNRNPAB, HNRNPC, HNRNPD, HNRNPDL, HNRNPF, HNRNPH1, HNRNPH3, HNRNPL, HNRNPR, HNRNPU, HNRNPUL2,
HNRNPUL2-BSCL2, HOMEZ, HOOK3, HORMAD1, HOXA2, HOXB3, HOXC13, HOXC8, HOXD8, HP, HPCAL1, HPDL, HPF1, HPRT1, HPS1, HPS3, HPS4, HRAS, HS2ST1, HS3ST3B1, HSBP1, HSD17B10, HSD17B11, HSD17B3, HSD17B6,
HSD17B7, HSDL1, HSDL2, HSF2BP, HSF4, HSP90AB1, HSP90B1, HSPA12A, HSPA13, HSPA14, HSPA1A, HSPA1B, HSPA1L, HSPA4L, HSPA5, HSPA6, HSPA8, HSPA9, HSPB1, HSPB6, HSPB9, HSPBAP1, HSPD1, HSPE1, HSPE1-MOB4,
HSPG2, HSPH1, HTATIP2, HTD2, HTR1E, HTR5A, HTR7, HTRA2, HTT, HUS1, HUWE1, HVCN1, HYCC1, HYCC2, HYLS1, HYPK, IARS1, IARS2, IBTK, ICA1, ICAM1, ICAM4, ICE1, ICE2, ID2,
IDE, IDH1, IDH2, IDH3B, IDI1, IDNK, IER5, IFI27L1, IFITM3, IFNAR1, IFNGR1, IFRD2, IFT122, IFT140, IFT172, IFT22, IFT25, IFT52, IFT56, IFT70A, IFT70B, IGDCC3, IGF2, IGF2BP2, IGF2R,
IGFLR1, IGHMBP2, IGHV1-18, IGHV1-3, IGLV1-47, IGLV2-33, IGLV6-57, IGSF8, IGSF9, IKZF3, IL10, IL11RA, IL12B, IL17RA, IL17RB, IL17RD, IL18BP, IL18R1, IL20, IL2RB, IL4I1, IL4R, IL5, IL5RA, IL6ST,
ILF2, ILK, ILKAP, IMMP1L, IMMP2L, IMP3, IMP4, IMPA1, IMPACT, IMPDH1, IMPDH2, INCENP, ING1, ING5, INIP, INKA2, INO80, INO80B, INO80B-WBP1, INO80C, INO80E, INPP4A, INPP5A, INPP5E, INPP5K,
INPPL1, INSIG1, INSIG2, INSR, INTS1, INTS10, INTS12, INTS14, INTS2, INTS3, INTS4, INTS5, INTS6L, INTS7, INTS8, INVS, IP6K2, IPMK, IPO11, IPO4, IPO5, IPO9, IPPK, IQCB1, IQCC,
IQCH, IQUB, IRAG1, IRAK1BP1, IRAK2, IRAK4, IREB2, IRF2, IRF2BP2, IRF9, IRGQ, IRS1, IRS2, IRX6, ISCU, ISL1, ISL2, ISLR2, ISOC1, IST1, ISY1, ITCH, ITFG2, ITGA2, ITGA3,
ITGAL, ITGB1, ITGB1BP1, ITGB3BP, ITGB4, ITIH1, ITK, ITLN1, ITLN2, ITM2C, ITPKA, ITPKC, ITPR1, ITPR2, ITPRID2, ITSN1, IWS1, IZUMO2, IZUMO4, JAGN1, JMJD4, JMJD6, JMJD7, JMJD8, JOSD1,
JOSD2, JPH2, JPH3, JPT1, JRKL, JSRP1, JTB, JUNB, JUND, KALRN, KANSL1, KANSL2, KARS1, KAT14, KAT2A, KAT2B, KAT8, KATNA1, KATNAL1, KATNAL2, KATNBL1, KATNIP, KBTBD4, KBTBD6, KCMF1,
KCNAB2, KCNC3, KCNG1, KCNH2, KCNH5, KCNIP4, KCNJ10, KCNJ12, KCNJ4, KCNK12, KCNK16, KCNK5, KCNQ2, KCNS2, KCNT1, KCTD1, KCTD10, KCTD13, KCTD18, KCTD2, KCTD20, KCTD21, KCTD3, KCTD5, KCTD6,
KCTD7, KCTD9, KDELR2, KDM1A, KDM2B, KDM3A, KDM4B, KDM4C, KDM4D, KDM5A, KDM5B, KDM6A, KDM8, KDSR, KEAP1, KHDC4, KHDRBS1, KHK, KHSRP, KIAA0319L, KIAA0513, KIAA0586, KIAA0753, KIAA1191, KIAA1586,
KIAA1614, KIAA1755, KICS2, KIF11, KIF13A, KIF13B, KIF15, KIF1B, KIF20B, KIF22, KIF27, KIF2A, KIF2C, KIF3A, KIF3B, KIF5A, KIF5B, KIF6, KIFAP3, KIFC3, KIZ, KLB, KLC1, KLC2, KLC4,
KLF13, KLF14, KLF16, KLF2, KLF3, KLF6, KLHDC10, KLHDC2, KLHDC4, KLHDC8A, KLHL11, KLHL12, KLHL2, KLHL20, KLHL21, KLHL22, KLHL23, KLHL24, KLHL32, KLHL42, KLHL6, KLHL7, KLHL8, KLK10, KLK15,
KLK2, KLK3, KLRK1, KMT2A, KMT2B, KMT2C, KMT2D, KMT5B, KMT5C, KNL1, KNTC1, KPNA1, KPNA2, KPNA3, KPNB1, KPTN, KRABD2, KRAS, KRCC1, KRI1, KRT10, KRT10-AS1, KRT13, KRT18, KRT5,
KRT7, KRT8, KRTAP10-10, KRTAP17-1, KRTAP19-3, KRTAP19-7, KRTCAP2, KSR1, KTI12, KTN1, KXD1, KYAT3, L2HGDH, L3MBTL2, L3MBTL4, LACRT, LACTB, LACTB2, LAMA1, LAMA5, LAMB1, LAMB2, LAMB4, LAMP1, LAMP2,
LAMTOR1, LAMTOR2, LAMTOR3, LAMTOR4, LANCL2, LAPTM4B, LARP1, LARP1B, LARP4, LARP4B, LARS2, LAS1L, LASP1, LBH, LBR, LCA5, LCE3A, LCLAT1, LCNL1, LCOR, LCORL, LCT, LDAF1, LDAH, LDB1,
LDHB, LDLR, LDLRAP1, LEF1, LEKR1, LEMD3, LENG8, LEPR, LEPROT, LEPROTL1, LETMD1, LFNG, LGALS3BP, LGALS4, LGALS8, LGMN, LHPP, LHX2, LIAS, LIG1, LIG3, LIG4, LILRA2, LIMA1, LIMD1,
LIMS1, LIN28B, LIN37, LIN52, LIN7C, LIN9, LINGO1, LINGO3, LIPT1, LIPT2, LLPH, LMAN1, LMAN2, LMBR1, LMBR1L, LMBRD1, LMBRD2, LMF1, LMLN, LMNA, LMNB2, LMNTD2, LMO4, LMOD1, LMTK2,
LNP1, LNPK, LONP2, LONRF2, LPCAT3, LPCAT4, LRBA, LRCH3, LRCH4, LRG1, LRIF1, LRIG2, LRMDA, LRP10, LRP12, LRP3, LRP4, LRP5, LRPAP1, LRPPRC, LRRC14, LRRC15, LRRC20, LRRC28, LRRC37A,
LRRC37A3, LRRC37B, LRRC42, LRRC43, LRRC46, LRRC59, LRRC8B, LRRC8D, LRRFIP1, LRRN1, LRSAM1, LRTOMT, LRWD1, LSG1, LSM10, LSM11, LSM14B, LSM5, LSM6, LSM7, LSM8, LSS, LTA4H, LTAP1, LTBP2,
LTN1, LTO1, LTV1, LUC7L, LUC7L3, LUZP1, LYL1, LYPD4, LYPD5, LYPLA1, LYPLAL1, LYRM2, LYRM7, LYSMD3, LZIC, LZTR1, LZTS1, LZTS3, M1AP, MACF1, MACO1, MACROH2A1, MAD1L1, MAD2L1, MAD2L1BP,
MAD2L2, MADCAM1, MADD, MAEA, MAF1, MAFF, MAFG, MAGEB2, MAGEC1, MAGI1, MAGI2, MAGI3, MAGOHB, MAIP1, MAK16, MALRD1, MALSU1, MALT1, MAML1, MAN1A1, MAN1B1, MAN2A2, MAN2B1, MAN2C1, MANBAL,
MANEA, MANEAL, MANF, MANSC1, MAP1B, MAP1LC3B, MAP1LC3B2, MAP1S, MAP2K1, MAP2K2, MAP2K4, MAP2K5, MAP2K7, MAP3K11, MAP3K12, MAP3K14, MAP3K21, MAP3K3, MAP3K7, MAP3K8, MAP7D1, MAP7D3, MAPK1, MAPK10, MAPK3,
MAPK7, MAPK8, MAPK8IP2, MAPK8IP3, MAPK9, MAPKAP1, MAPKAPK3, MAPKAPK5, MAPKBP1, MAPRE2, MAPT, MARCHF5, MARCHF6, MARCHF7, MARCHF8, MARF1, MARK2, MARK3, MARK4, MARS2, MASP2, MAST2, MAST3, MAST4, MAT2A,
MAT2B, MATCAP2, MATN2, MATR3, MAU2, MAX, MBD1, MBD2, MBD3, MBD4, MBD5, MBD6, MBIP, MBLAC1, MBOAT2, MBTPS2, MC5R, MCAM, MCCC1, MCCC2, MCEE, MCF2L, MCL1, MCM2, MCM3,
MCM3AP, MCM4, MCM6, MCM7, MCM8, MCM9, MCMBP, MCOLN1, MCPH1, MCRIP1, MCRIP2, MCRS1, MCTP1, MCTS1, MDC1, MDGA1, MDH1, MDM2, MDM4, MDN1, MDP1, MEAF6, MECOM, MED1, MED10,
MED12, MED12L, MED13, MED14, MED15, MED16, MED17, MED20, MED21, MED23, MED24, MED25, MED26, MED27, MED29, MED30, MED31, MED4, MED7, MED8, MEF2A, MEF2B, MEFV, MEGF10, MEGF11,
MEGF6, MEGF8, MEIOB, MEIS2, MELK, MELTF, MEMO1, MEN1, MEOX2, MEPCE, MESD, MET, METAP1, METAP1D, METAP2, METRNL, METTL13, METTL14, METTL15, METTL16, METTL17, METTL22, METTL23, METTL25, METTL26,
METTL2A, METTL2B, METTL3, METTL5, METTL6, METTL8, MEX3D, MFAP3, MFAP4, MFAP5, MFHAS1, MFN1, MFN2, MFSD1, MFSD11, MGAT1, MGAT2, MGAT4B, MGAT5B, MGME1, MGRN1, MIA3, MIB1, MICAL2, MICAL3,
MICALL2, MICB, MICOS10, MICOS10-NBL1, MICU1, MICU2, MID1IP1, MIDEAS, MIDN, MIEF2, MIEN1, MIER1, MIER3, MIGA1, MIIP, MIMS2, MINDY2, MINDY3, MINPP1, MIOS, MIS12, MIS18BP1, MISFA, MITD1, MITF,
MIX23, MKI67, MKLN1, MKNK1, MKNK2, MKRN1, MKRN2, MKRN3, MKS1, MLEC, MLF1, MLF2, MLKL, MLLT1, MLLT10, MLLT6, MLST8, MLXIP, MLXIPL, MMAB, MMACHC, MMADHC, MMD, MMP11, MMP17,
MMP26, MMRN2, MMS19, MMUT, MNAT1, MND1, MNS1, MNT, MOB1B, MOB3A, MOCS1, MOCS2, MOCS3, MOG, MON1B, MON2, MORC3, MORF4L1, MORF4L2, MORN2, MORN5, MOSMO, MOSPD2, MOSPD3, MOV10,
MPC2, MPDZ, MPG, MPHOSPH10, MPHOSPH6, MPHOSPH9, MPLKIP, MPND, MPP1, MPP3, MPPE1, MPST, MPV17, MPV17L2, MPZL1, MRAP2, MRE11, MRFAP1L1, MRGBP, MRM2, MRM3, MRNIP, MROH1, MROH8, MRPL1,
MRPL10, MRPL11, MRPL13, MRPL14, MRPL15, MRPL17, MRPL18, MRPL19, MRPL2, MRPL21, MRPL22, MRPL27, MRPL3, MRPL30, MRPL33, MRPL36, MRPL39, MRPL4, MRPL40, MRPL42, MRPL44, MRPL45, MRPL46, MRPL47, MRPL48,
MRPL49, MRPL51, MRPL53, MRPL55, MRPL57, MRPL58, MRPL9, MRPS10, MRPS11, MRPS14, MRPS16, MRPS17, MRPS18A, MRPS18B, MRPS2, MRPS21, MRPS23, MRPS24, MRPS25, MRPS27, MRPS31, MRPS33, MRPS34, MRPS5, MRPS6,
MRRF, MRS2, MRTFB, MRTO4, MSANTD1, MSANTD2, MSANTD3, MSH3, MSH6, MSI1, MSI2, MSL1, MSMO1, MTA1, MTARC1, MTARC2, MTBP, MTCH1, MTCL3, MTCP1, MTERF2, MTERF3, MTERF4, MTF1, MTF2,
MTFR1L, MTG1, MTG2, MTHFD1L, MTHFD2, MTHFD2L, MTHFR, MTHFS, MTHFSD, MTIF2, MTIF3, MTLN, MTM1, MTMR1, MTMR11, MTMR2, MTMR3, MTMR4, MTMR7, MTMR9, MTOR, MTPAP, MTPN, MTR, MTREX,
MTRFR, MTRNR2L8, MTRR, MTUS1, MTX2, MUC1, MUC19, MUC4, MUS81, MVD, MVK, MXD1, MXD4, MYB, MYBL1, MYBL2, MYBPC2, MYC, MYCBP2, MYCBPAP, MYCL, MYH10, MYH14, MYH9, MYL12A,
MYL12B, MYL6B, MYLIP, MYLK2, MYNN, MYO16, MYO18B, MYO19, MYO1B, MYO1D, MYO1E, MYO1F, MYO1H, MYO6, MYOCD, MYOCOS, MYRF, MYSM1, MYT1L, MZF1, MZT1, MZT2B, N4BP1, N4BP2L2, NAA10
